Organism: Rattus norvegicus
Source: Rat Genome Database disease ontology annotations
Evidence codes: ISO sequence orthology

Genes annotated directly (1):
- Psen1 (presenilin 1): ISO from ClinVar PMID:12111359

Disease: Alzheimer's Disease, Familial, 3, with Spastic Paraparesis and Unusual Plaques
Identifier: DOID:9006129
Synonyms: Alzheimer disease, familial, 3, with spastic paraparesis and unusual plaques; Alzheimer disease, familial, 3, with unusual plaques; Alzheimer disease, familial, with spastic paraparesis and unusual plaques
Parent terms: is a Alzheimer's Disease, Familial, 3, with Spastic Paraparesis
